ATP-dependent activity, acting on DNA
Nakaseomyces glabratus CBS 138, Gene Ontology annotations

Catalytic activity that acts to modify DNA, driven by ATP hydrolysis.

Identifier: GO:0008094
Synonyms: adenosinetriphosphatase (DNA-dependent); ATPase activity, acting on DNA; ATPase, acting on DNA; DNA dependent ATPase activity; DNA-dependent adenosinetriphosphatase activity; DNA-dependent ATPase activity
Parent terms: is a catalytic activity, acting on DNA; is a ATP-dependent activity
Child terms with annotated genes: DNA helicase activity (12); DNA topoisomerase type II (double strand cut, ATP-hydrolyzing) activity (1); DNA/RNA helicase activity (4); ATP-dependent protein-DNA unloader activity (1); ATP-dependent chromatin remodeler activity (17); ATP-dependent DNA damage sensor activity (10)
Aspect: molecular function
Evidence codes: IEA electronic annotation

Genes annotated directly: enables, IEA (4):
- CAGL0F05643g
- CAGL0H01001g
- CAGL0H05071g
- DMC1 (recombinase DMC1)

Further genes annotated to more specific terms (40):
- CAGL0L13002g
- CAGL0I04224g
- CAGL0J06424g
- CAGL0J05500g
- CAGL0I02222g
- CAGL0K02431g
- CAGL0L11198g
- CAGL0A03432g
- CAGL0F07733g
- IRC5 (putative ATPase)
- CAGL0I03586g
- CAGL0H00759g
- CAGL0G08129g
- CAGL0G00528g
- CAGL0H06391g
- INO80 (chromatin-remodeling ATPase INO80)
- CAGL0M01980g
- ISW1 (chromatin-remodeling ATPase ISW1)
- CAGL0M01958g
- CAGL0F02167g
- STH1 (RSC chromatin remodeling complex ATPase subunit STH1)
- CAGL0C02783g
- CAGL0M05423g
- CAGL0B05049g
- CAGL0L08250g
- ISW2 (DNA translocase)
- SWR1 (chromatin-remodeling protein SWR1)
- CAGL0L11924g
- YKU70 (ATP-dependent DNA helicase YKU70)
- CAGL0K07766g
- CAGL0F05159g
- CAGL0G09493g
- CAGL0A03498g
- CAGL0L03454g
- CAGL0E00473g
- CAGL0J01980g
- CAGL0H05533g
- CAGL0I07623g
- CAGL0I01694g
- MSH2 (mismatch repair ATPase MSH2)
